Organism: Homo sapiens
Source: Enrichr library Rummagene transcription factors
Set type: gene sets mined from supplementary tables of open-access papers
Resource: https://rummagene.com/

Genes (12):
- APC (APC regulator of Wnt signaling pathway)
- AR (androgen receptor)
- ARID1A (AT-rich interaction domain 1A)
- CTNNB1 (catenin beta 1)
- ESR1 (estrogen receptor 1)
- FGFR1 (fibroblast growth factor receptor 1)
- GNAS (GNAS complex locus)
- KRAS (KRas proto-oncogene, GTPase)
- SRC (SRC proto-oncogene, non-receptor tyrosine kinase)
- TOP1 (DNA topoisomerase I)
- TP53 (tumor protein p53)
- ZNF217 (zinc finger protein 217)

Gene list: PMC9685809-DataSheet 2.pdf-45-TP53 TP53
Study: PMC9685809
